microRNA set: alcohol metabolic process
Species: Homo sapiens
Database: miEAA, miRPathDB GO Biological process mature

microRNAs (5):
- hsa-miR-29b-3p
- hsa-miR-422a
- hsa-miR-6740-5p
- hsa-miR-6833-5p
- hsa-miR-8053
